intermediate stratum of ZIC
Mus musculus, Enrichr library Allen Brain Atlas

Set type: genes expressed above or below the brain average in a brain structure
Resource: http://www.brain-map.org/

Up-regulated or higher (301):
Slc12a4, Diaph3, Ascl1, Nova1, Cd81, Drd2, Trim42, Pla2r1, Rabl2, Nck1, Rimklb, Podxl2, Th, Il9r, Tac2, Slc13a3, Gip, Ankrd2, Hephl1, Slc39a11, UGT1A4, Arhgap19, Cdkn2a, Plekhg1, Gabrq,
Shd, Mmp20, Bhlhe23, Clec4g, Cdh23, Gjb3, Atm, Gps1, Macroh2a1, Aqp1, Pyy, Col1a1, C10ORF82, Cdhr2, Dop1a, Cby3, Osmr, Maged2, Pax6, Rasl12, Bmper, Ppp1r42, Wfdc5, Scg2, Tdrd1,
Arhgap24, Efcab5, Thbs1, Fam161a, Ydjc, Ache, Pkia, Abra, Ebf3, Sema3f, Bdh2, Ccdc60, Hrh4, Slitrk6, Tmbim6, Ddc, Iscu, Oxnad1, Clec1b, Ccdc7a, FAM127C, Ddx39b, Aebp1, Fbxo10, Shisa2,
Ccdc78, Adgrv1, Gjc1, Ctsc, Ybey, Icam4, Frmpd2, Gabrp, Ngb, OR3A3, Rps8, KIAA0355, Isl1, Ece2, Gk, Fah, Sdhaf3, Dpep2, Rgr, Nts, Col11a2, Spats2l, Foxc1, Carmil3, Sebox,
Hnf4g, TMEM110-MUSTN1, Kcng3, Abca9, Amn, Tmprss3, Rnase9, Otp, Atp2c2, Igf2, Pcdh11x, Rpl11, Rilp, Colec11, Gtpbp10, Mesd, Myom1, Arap1, Jag1, Resp18, Hdac11, Ly96, Baiap3, Peg3, Vwde,
Aadac, Wdr38, Gpld1, Tmed4, Tnnt1, Krt31, Pmch, Tlr9, C6ORF15, Reep3, Gad2, Nenf, Rcn1, Zfhx3, Cd99l2, Eef1g, Vangl1, Thbs3, Fgf21, Adra2a, Dlk1, Rrad, Maob, Spns3, Tmprss11e,
KIAA1024L, Teddm1a, Lcn8, Dpy19l4, Foxr1, Sycp1, Rfx4, Rpl24, C1ORF56, Or5ar1, Pitx2, Irf2, Ttll8, Ccdc82, Tro, Pigh, Ctxn2, Bach2, Mynn, Odad4, Tacr3, Entrep1, Sema4g, Prex1, Nup155,
Prdm9, Sh3bp5, Cd83, Asl, Plb1, Calb2, Epm2aip1, Sdc2, Slc18a2, Spata4, Pnma3, Ccn5, Ate1, Camsap1, Adcyap1, Cbln2, Pnck, Has2, Npas1, Ankrd1, Hsf5, Rps21, Gpc4, Lrrtm4, Galr1,
Nkain2, Adgrf5, Wdr6, Phospho2, Pou4f3, Magohb, Cfap251, Nags, Crebzf, Ankle1, Cartpt, Ccl24, Ehf, Pnoc, Tex13b, Terb1, Spag16, Fpr2, Lat, Adamts2, Fbn1, Tnrc6a, Klhl1, Dcn, Rab38,
Calcr, Vash2, Efcab7, Plagl1, Cdh24, Vmo1, Tfap2e, OR7A17, Nox4, Slc6a11, Qrfpr, Hydin, Tiprl, Itga1, Il1r1, Trim40, Irf6, Vsig8, Tent5a, Peg10, Styk1, Rwdd2a, Pcdhb3, Stard6, Rabgap1l,
Clca2, Wee2, Pgm5, Ctrc, Atad5, Krt16, Ddah1, Nrap, Tecta, Hcrt, Dytn, Hdac10, Tcf7l2, Dsg4, Mindy3, Rdh14, Acsm5, Zcchc12, Arhgap6, Gucy2c, Smoc1, Csrp1, Rab24, ZNF778, Asb4,
Ntsr1, Lrrc36, Slc6a3, Ctps1, Sh3d19, ZNF483, Or5a1, C3ar1, Afp, Iqck, Ptpn7, Il5, Slc6a16, Gpx3, Rgs17, Ppm1m, Pkp3, Cdc7, Il27ra, KIAA1804, Rps25, Wdr86, Csn2, Syt9, Nrsn2,
Krt8

Down-regulated or lower (300):
Aass Abhd2 Acoxl Adgrg3 Adra1a Agr3 Aldh1l2 Ap1ar Apobr Apol8 Arhgap15 Asb5 B3galt1 Banf2 Baz1a Bcl11a Birc5 Blzf1 Boc Bola1 Brcc3 Btk C10ORF128 C12ORF65 C16ORF95
C1ORF115 C20ORF173 C20ORF196 C2ORF50 C2ORF57 C2ORF81 C3ORF58 C9ORF173 Ca1 Ca5b Cacng1 Ccdc126 Ccdc18 Ccdc39 Ccdc57 Ccdc83 Ccdc86 Cd300lg Cd72 Cdc73 Cdkl4 Cdkn1a Celsr1 Cetn3 Cfap65
Cic Cideb Clcnkb Clec11a Cngb3 Col27a1 Col5a1 Col5a3 Cox4i2 Cpa5 Cpt1a Cry2 Crybg3 Csgalnact2 CXORF23 Cyb5rl Cyp24a1 Cyp26b1 CYP4F2 Ddit4l Dedd2 Dhrs9 Dhx35 Dhx40 Dnai2
Dnajb14 Dnase1l1 Dnd1 Dpp3 Drc11 Drc2 Dsg3 Dusp4 Dusp9 Ehd2 Elf3 Emilin3 Emx1 Epha3 Etfa Fam135a Fbxl18 Fcho2 Fdxr Folr1 Folr2 Foxs1 Fsip1 Gata3 Gcnt2
Gemin5 Gfus Glod5 Glt1d1 Gng10 Gpx1 Greb1l Grk4 Gypc Hand1 Hebp2 HIST2H3A Hoxa2 Hoxb13 Hoxb2 Hoxd13 Hsd17b14 Hunk Ibsp Ifi204 Igbp1 Il20 Il21r Il2ra Ing3
Ints2 Irgc Irx4 Itpr3 Jmjd1c Kbtbd12 Kcnh3 Kdm5c Kdm6a Kel KIAA0101 KIAA1324L KIAA1377 Klf11 Kntc1 Krt20 Krt35 Krt75 Laptm4b Layn Lep Limd1 Loxl2 Lpar5 Lrrc30
Lrrc43 Lrrc52 Lypd4 Mageb1 Mamstr Mbd2 Mbd4 Mctp1 Me2 Meig1 Meox1 Metap1 Mettl4 Mfsd8 Mlf1 Atr Mmp25 Mmp27 MORC2 Mrgprg Mrpl24 Ms4a5 Msgn1 Mucl3 Myb
Nasp Nccrp1 Neurod4 Nfam1 Nipa2 Npc1l1 Nt5c Nup153 Oas2 Onecut2 Or1d2 OR1S1 OR4C45 Otulinl P2rx2 Pabir2 Pak6 Pard3b Parp4 Patl2 Pcdhb1 Pde1c Pde6h Pdia2 Pgap3
Pigf Pgr Phf21b Phf7 Pim3 Pip5k1b Pitpnm3 Polq Pou2f3 Ppef1 Ppil1 Prkx Prnd Prrx1 Psen2 Ptk7 Pygm Qrich1 Qtgal Rab20 Rag2 Rbpj Rem1 Rgs18 Rgsl1
Rhbdd1 Rhbdf2 Rnaseh1 Rnf19b Rnf20 Rnf38 Ropn1l Rpe65 Rpgrip1l Rsbn1l Rtl4 Ryr3 Sall3 Saxo1 Scmh1 Selenoi Sephs2 Sfrp1 Sh3bgrl Sh3pxd2a Slc24a4 Slc25a31 Slc30a10 Slc5a7 Lat2
Slco1c1 Smarca4 Snrpd3 Snx17 Socs3 Sox5 Spaca3 Spmip8 Spry4 St6galnac4 Stk17b Stk40 Susd3 Tacr2 Taf1d Tas2r138 TAS2R7 Tatdn3 Tbx20 Tbx3 Thop1 Tiparp Tlr5 Tlr8 Tmem190
Tmem231 Tmem239 Tmtc3 Tnfrsf13c Tnrc18 Trim28 Trim36 Trmt9b Tspan15 Txlng Tyw3 Ube2u Ubxn11 Utrn Vamp5 Vdr Vipr2 Vrtn Wls Wscd2 Xkr9 Zc3h12c Zdhhc19 Zfp146 ZNF627
